Organism: Homo sapiens
Source: ChEA3 tissue library, pancreas
Content: genes co-expressed with the factor in samples of this tissue

Co-expressed genes (300):
CSK, MOB3A, ZNF385A, GPSM3, FGD3, CREBBP, FAM53B, ARHGAP30, STK10, ARHGDIB, PTPN6, LIMD2, MAP3K3, IRF8, BRD3, TGFB1, C11orf21, USF2, DOCK8, FLI1, PIK3CG, LSP1, PLEKHO1, MYO1F, RAC2,
BCL11B, GATAD2A, RBM38, JDP2, SNX20, VAV1, BANP, WAS, NCF4, APOL3, DOK3, MEF2C, HSPA12B, BCL2L2-PABPN1, EPSTI1, IL16, AGO4, SPI1, AIF1L, SLA, FGR, CTB-133G6.1, AKNA, PRKCQ, SASH3,
RFTN1, ARHGAP9, TLE3, NKG7, AC009950.1, RASSF2, AC005086.3, TMEM71, INPP5D, FYB1, L3MBTL3, PYHIN1, PSTPIP1, WIPF1, CCDC69, AL078584.1, HCLS1, SH2D3C, EVI2B, CCDC88C, GZMA, GVINP1, CD244, PLEK, DOCK2,
RIPOR2, IPCEF1, LCP2, PRKCB, ARHGAP25, SP140, KIF21B, APBB1IP, ABI3, PIK3R5, MYO1G, PLEKHO2, RCSD1, SH3BP1, CD2, PPP1R18, ZEB2, AIF1, TIPE2, GIMAP1, CEACAM21, TASL, NHSL2, RASA3, XXBAC-BCX360G3.2,
XXBAC-BPG554J19.2, TRAC, PTPRCAP, GIMAP5, TRAF3IP3, KLRB1, FNBP1, NHERF2, IKZF1, DTHD1, GIMAP2, IRAG2, JAML, CYTIP, RIN3, DEF6, NCKAP1L, FCGR3A, ZNF467, TBX21, CCL14, NME8, CD48, BTK, DOK2,
FAM110A, NATD1, MEOX2, LCP1, GZMH, PIP4K2A, TAGAP, TRAT1, UTRN, GIMAP7, CALHM6, SLAMF6, PILRA, HCK, SEPTIN6, CST7, PIK3CD, CYTH1, STK4, PALMD, TRANK1, GAPT, SH2D1A, CORO1A, RP11-75L1.2,
PTPN22, CYTH4, GIMAP4, IFI16, RNF166, GIMAP6, BIN2, GYPC, SH2B2, FCRL6, IRAK3, GMIP, ITGAM, CX3CR1, HVCN1, TYROBP, GIMAP8, REST, CD3E, MATK, CD5L, CEACAM3, LCK, RGS19, FCHSD2,
FAM78A, CFP, BANK1, C1orf162, CCDC92, TRBC2, CARD8, PRR5L, MNDA, FES, HLA-DPB1, TET3, GZMB, NCK2, ANO2, CNTLN, KLF2, CELF2, SIGLEC9, SKAP1, PLEKHG1, FGFBP2, EVL, TFEC, CD52,
IL2RB, TRGV7, SYTL3, ERG, PSTPIP2, GPR174, ADGRE1, ARAP2, STAP1, GNLY, TRBC1, CD247, C19orf38, MEOX1, MAP3K1, THEMIS, EVI2A, C1orf115, ICAM3, TRGC2, PRF1, CTSW, P2RY10, LYL1, SEMA4D,
TXK, LY86, GNGT2, PCED1B, BCL11A, FASLG, SCLT1, PREX2, STK17B, FLACC1, PCYT1B, NCF1B, UBASH3A, NFE2, SPECC1, PPP1R16B, BTLA, CASP1, ARHGEF6, SNN, CALM3, JAK3, LDB1, RAB8A, NCR3,
MBNL3, TBC1D31, GNAI2, DISC1, RAB37, PTPRC, OR2W3, FMNL1, FYN, NCF1, P2RY13, STX11, LILRA1, KLRC4-KLRK1, MYL4, ZNF366, POU2F2, MICAL2, DAB2, H4C13, TAOK3, NIN, HRH2, RUBCNL, CD37,
ARRB2, SH2D1B, NCF2, NFATC2, ANP32B, PTPRE, AC079325.6, CMAHP, TRIM58, PRKX, GPR65, TNFSF8, PHOSPHO1, YY1AP1, H2AC8, MARK4, NFATC3, FBRS, PVRIG, RP11-686D22.10, H4C6, H2AC16, S100A9, WWP2, ADGRE3

Transcription factor: ZNF362 (zinc finger protein 362)
